ZNF382
Homo sapiens, Harmonizome dataset JASPAR Predicted Human Transcription Factor Targets 2025

zinc finger protein 382. This gene encodes a KRAB domain zinc finger transcription factor (KZNF). KZNFs play critical roles in the regulation of many cellular processes including differentiation, proliferation and apoptosis. The encoded protein inhibits activating protein 1 (AP-1) and nuclear factor kappa-B (NF-kB) signaling and may function as a tumor suppressor in multiple carcinomas. This gene is found in a cluster with other zinc finger protein genes on the long arm of chromosome 19, and alternatively spliced transcript variants encoding multiple isoforms have been observed for this gene. [provided by RefSeq, Feb 2012] (NCBI Entrez Gene Database, 84911)

Link: https://ncbi.nlm.nih.gov/gene/84911
Set type: transcription factor
Association: target gene-transcription factor associations predicted using known transcription factor binding site motifs
Measurement: association by computational motif search

Genes (2500):
TUBGCP2, DHRSX, ZBED1, H4C15, KRT1, H3C7, SLC39A13-AS1, TSPY10, CHRNE, OGFRL1, CDC42EP5, KRT3, UBE2QL1, DPP3, RGPD3, SCYGR3, SCYGR6, KRTAP5-11, RGL4, DSC3, WFDC11, LYNX1, LYNX1-SLURP2, DKC1, ZNF146,
DNAJC24, DCDC1, RBSN, KCNN4, SCGB1C2, RAB7A, LHX6, TBC1D3G, DUT-AS1, KRT5, RASSF3, ITLN2, CCL26, MAGEB5, OR6J1, FGF14, SAA2, TFDP1, TBC1D3I, IFT22, LGALS3, KRT76, TBCA, CT45A8, OR4F17,
ACYP2, ZNF180, PSMA7, ZNF443, PSME4, PLAC8, N4BP2, GALP, FADS6, NANOS3, PNKD, PCDH10, GKN2, CRLF2, PDGFRB, ZNF732, TNNI3, GNL3L, KRTAP10-8, PIGQ, NHLRC4, PDE4C, ARF1, CBLL1, YWHAE,
SPMIP11, KRT2, GOLT1A, ASMTL, P2RX3, KDELR2, DYNLRB2, FXYD6-FXYD2, FBXO16, RNF222, THOC3, ISX, TEX55, GTF2A1, MRPS23, PHGDH, BRCA2, RTP1, ADAM33, TBC1D3, TBC1D3B, FAM25G, TMEM119, HECA, PRPF38B,
PRMT9, TSG101, PDCD10, GIMAP6, SENP1, CYP3A7-CYP3A51P, CA10, PPP1R2B, CT45A10, PIK3R3, SAMM50, DEPDC4, TERB2, PATZ1, IVNS1ABP, LYPD4, DMRTC2, SRFBP1, FAM3B, ZNF484, NFKBIB, MACROH2A1, POLDIP3, FAF1, KRTAP1-5,
NMUR1, LGALS7B, CHRFAM7A, NKX6-1, MOCOS, KRTAP6-2, ELP5, CALY, GPER1, ZNF44, SMC6, FBXO8, CNN2, RLIM, SEC14L3, TM2D3, ABHD2, GOLGA8K, TMEM120A, SIAH3, DDIAS, CEBPG, TTC33, NPAT, TCF7L2,
SLC10A2, CRPPA, LGALS9C, POTEF, MMADHC, ACER1, AHSA1, VIPAS39, ATRX, BCL3, SMIM36, SPINT4, KRTAP6-1, CD209, ZC3H13, AFDN, TREM2, HSD17B10, GRB2, XAGE1A, CORIN, CPEB4, FOXD4L4, KRTAP5-2, POGZ,
MRPL30, LAMB3, LDHD, NDUFA5, TRIM6-TRIM34, SETDB2, ANKRD55, CCZ1B, FERD3L, GPR108, MMACHC, RGS18, ACVR1C, USP26, EGR3, FHL5, LCE3B, ITPRID1, DEFB116, ASXL2, ETF1, PHLDB3, OBSCN, LYRM1, USB1,
COX7C, ZNF519, KRTAP12-4, PRSS50, DLGAP3, PCNX4, SSR2, COL13A1, ZKSCAN5, MBOAT4, E2F6, HR, KIF22, CTSZ, DNAAF5, TAF4B, LEP, ARSH, HTR3D, ARHGAP19, ANO2, SH3RF1, PMM1, SMR3A, DDX11,
LHFPL2, ACADVL, SLC16A8, POU2AF2, SKIC8, DMTF1, TBC1D3L, TNS1, ACTL6B, DUS3L, TMEM52, CSF3, KRTAP11-1, ZAR1L, PSMB7, SERPINI1, TAMALIN, BCAT1, KRTAP5-1, TAF13, SERPINB9, CLN5, USP19, CTAGE8, RAP2C,
KISS1, MITF, TXN2, DSCAML1, UBR2, ZNF45, UNK, GDF15, NUFIP2, SLC35F1, SYNJ1, WDR41, SCYL2, XPO7, BNIP5, CEACAM5, CEP83, DGLUCY, MUC17, SLC22A13, FOXN1, CES2, CIAO2B, FAM47C, TBC1D21,
EIF2AK4, COX17, PPCDC, NME7, BLZF1, DEFB121, LITAF, KRT10, GOLGA6A, NCAPD2, ETDC, GH2, TCHHL1, GLUL, KRTAP21-2, ZFPM1, ZNF547, MMP9, SLC39A2, ARL17B, KLK5, TMEM208, YME1L1, CSHL1, AGBL2,
PAPOLA, ELL, CCL18, PRPS1L1, ZNF823, SEC14L2, RAB19, HLA-DQB2, ING3, GOLGA8R, PPP1R11, ABI3BP, SYF2, H2AC4, SERPINA2, HSD3B1, TIGD7, FAM90A11, GRIPAP1, PPIAL4E, CHMP5, LCN2, ABCA13, ZNF8, EAF1,
ANKRD36C, EDC3, CTSH, ZNF2, DEFB127, RBM14-RBM4, KRTAP10-10, GPIHBP1, PIP4P1, POLD1, FRS2, CD300LD, IMPDH2, ZNF75A, CECR2, ADAM8, HADH, RORA, CNOT1, OMA1, DNAAF3, RGPD6, RHBG, TMPRSS2, PRIMPOL,
PRIM1, HSD17B6, SKIDA1, FAM47E-STBD1, MCRIP1, BAG1, FGD2, IKBKG, PRRG1, WFDC9, ZPR1, TEX44, WASL, MTHFD2L, BTN3A3, EPHA10, GABRQ, BTN3A1, OR8S1, SLC35G3, WBP2NL, DPEP2, COL1A2, COX7B2, IFTAP,
TAS2R40, SSBP1, ZNF605, CHFR, CES3, GAL3ST4, TECR, ZNF764, TMEM225B, ATM, BICDL1, OIP5, MUC5B, MLNR, CST7, GPX5, CMTR1, PAX9, RHBDD3, SCG3, KLHL28, ANK3, MYO5A, GRB7, CNMD,
EVX1, SULT1C4, TUT7, SPATC1, S100A7A, TMEM50A, FGF17, RSRP1, OAS3, CHST11, ASPRV1, ASPG, IGSF23, PXMP2, IL17F, YWHAB, SPINK5, FAM86B1, LNP1, TOMM70, GAST, RGS2, IL12B, FASTKD5, FBXO38,
TJP3, KRTAP1-1, LRRTM3, LRRC66, TEX261, CAB39L, CSH2, CSH1, LRCOL1, TM4SF5, GOLGA8O, COLEC10, ZNF552, DET1, MRPS7, BPIFC, PPL, KRTAP10-11, PIP4P2, HOMER2, PTRH1, AAAS, WFDC2, SIRPB1, PRNP,
CUTA, ZNF630, CNTF, FGD3, OR6T1, TRIP10, PCDHB13, MAN2A2, FZD5, NUBPL, TMUB1, VPS53, DYNC1I2, MNT, ARL6IP4, REP15, TRIT1, ATP8A1, GDPD3, LAPTM5, DPY19L3, RASGRP3, DNAJA4, FIZ1, SLC24A4,
SYN2, TNS1-AS1, TMEM252, FOXD4L3, B3GNT3, CPHXL2, SOX30, PTPN11, RPL6, KRTAP21-1, DEFB119, KLHL30, IFT43, KIF5A, OR52E8, NLGN3, SPINK4, BID, DHX58, OGFR, GRIA3, FYB2, SLC7A8, ZC3HC1, RNF138,
CCDC163, OR10V1, FXYD3, DNTT, CARD16, ZNF350, MEAK7, ZNF782, AMDHD1, TMEM125, CD79B, SLC48A1, FBXO7, SLAMF6, ZNF562, TNK2, DNAJB13, OTOL1, MARCHF5, ZSWIM1, APOBEC3B, TMEM210, AMBRA1, KRTAP19-2, SGO2,
PNPLA1, H2AZ1, FAM209B, TAGLN, GPHB5, CYP51A1, EMC1, OR52N2, MAP4K2, OLFM1, LHX9, PRICKLE2, TEX2, GPR20, ZFAND2A, KRTAP4-1, BIRC7, REPS1, FAAP100, BOLA2B, XG, OR10D3, SLC38A5, SCNN1D, KCNA10,
CHI3L2, DEFB109B, DCUN1D3, ERI2, MYCBP2, VAC14, TASL, DNAH1, FAT2, MAGEB6B, EXO1, GOLPH3L, IL12A, LUC7L, TBC1D10B, MYL11, PLEKHO1, CNOT2, ADAP2, TEFM, PTPMT1, EFCAB5, DLGAP5, RELL1, SPACA7,
HOGA1, KIAA1191, CCL7, SEPTIN3, S100A6, TXLNG, TMOD4, DCAF8L1, STKLD1, CKAP5, FAM236C, SLC25A31, STARD5, GPR75, DONSON, AKAP8, JPH3, GLRX3, MUS81, BANF2, SACK1A, MYOZ3, NDUFAF5, TMEM254, LY6S,
CXCL16, PRPF4, CDC26, SEC22B, MAGEB2, SAXO3, CGGBP1, INA, TUNAR, VCPKMT, GOLGA6C, HELZ2, SYPL1, OLFML3, CDC50A, TSEN34, DPY30, ARMCX5, GCC2, DNAH8, IQCF3, ATOSA, PCDHGA5, REX1BD, CHRNA3,
FAM187B, ITM2B, SZRD1, TSPY8, TSPY4, TSPY9, NEK2, RPL32, KCNAB2, SCT, POLR2H, THY1, CLDN34, GABARAPL1, CELF1, CENPW, TYROBP, UBE2U, ACKR5, PRR3, CLEC1B, COQ7, PHYHIP, CNKSR3, ALDH3B1,
ABITRAM, LCE3A, GYPE, LRRC8C, EIF1AY, GSTM2, TAS2R60, CIDEA, SPRED1, DCAF6, ALPK3, MYBPHL, POGK, RFX3, NEMP1, GRIN2B, SPHKAP, IGLL5, TMEM81, ZNF606-AS1, PAWR, RIIAD1, CXXC1, PPBP, CLDN17,
OR51G1, KRT14, KIF18B, TMT1A, SIVA1, OR6Y1, COPS6, ZNF662, ZNF438, CEACAM20, FAM110A, SBK1, FBXW10, CDH11, LGALS13, RBM6, SNX15, HBEGF, UFD1, PCK1, HPN, ALPG, OXGR1, THUMPD3, SRGAP2,
TYSND1, SEMA3G, SBDS, NSMCE2, WASHC5, MRPL47, NDUFB5, MATN1, BGLAP, MAGED4, RCAN1, PDE4D, EZHIP, CYP4X1, TBPL1, USP11, EWSR1, SLTM, COL3A1, MAPK4, LIM2, APOL3, TRIM49C, PINX1, H2BC4,
PARP15, LAMP5, OR13C5, DNAH6, ZACN, ZEB2, GGTLC3, AP3M2, SPATA31C2, ZNF710, NOSTRIN, HEBP1, SPTBN5, GNG8, CRCT1, GPR34, METTL14, RIMBP2, CABS1, KIAA1671, KRT77, NSUN5, USP54, CYP3A5, SVIL,
SSX7, UBAC2, SYT15, NXF2B, EIF4G2, ZP4, CRTAM, CASC3, RBMXL3, SMIM31, TRAM1L1, KRTAP7-1, MSH6, LIPT1, TSGA10, SRL, PMPCB, IGSF11, ARHGDIB, DUSP12, ZFP37, IGFL4, OR4Q3, GALNT8, SSX3,
SUN3, KCNK13, CYSLTR2, TBXAS1, DDX47, PPIG, SNX13, MPG, CARD9, SPEM2, ITLN1, DEFB129, POLK, SLC26A4, AKR1C4, KHSRP, CD163L1, FUT7, TGM1, SCD5, PPAN-P2RY11, NSUN6, ARL5B, MTRF1L, H2AC11,
KIF4A, GSN, MOG, SFTPA2, ECRG4, WDR74, CXCL12, GIMAP1, GIMAP1-GIMAP5, ASDURF, CDC42EP3, ATF6B, MAG, SPATC1L, ARL6, VPS72, GRAP, VIRMA, RGS22, FIGN, KRTAP22-2, MYT1, REXO2, LCE5A, PMF1-BGLAP,
UGT1A8, LRR1, IGFL1, ANTXR2, PDCD1, RFX1, SLPI, MRLN, SLAMF7, CLEC4F, LONP2, ZNF705G, SLC25A24, G6PC1, SPEF1, MPLKIP, SWI5, ZNF274, DEFB106B, AOC3, NPIPB11, NPIPB12, FBXL19, SFSWAP, MIA3,
FOXO3B, PHPT1, CT45A7, CCDC62, PFDN1, SMTNL2, ANKRD33, FAM186A, CAPRIN1, MYL3, CXXC5, BPIFB1, HSPA1A, HSPA1L, KIDINS220, RRAS2, CMAS, KCNJ3, GATAD1, MYLK3, LAIR1, ABI3, TEKTIP1, OR1D2, KRTAP20-4,
NKX2-5, OR13C3, TMEM100, RBM18, PGM2L1, SRRM5, OR1E2, TANK, GALNT15, TRAM1, ZNF266, TNXB, HACL2, ADAMTS4, MED31, RSF1, RSPH3, SLC37A3, STAM, MTERF2, MBIP, GEMIN2, ASIC1, MDFIC, MAP3K2,
FAM90A23, FAM90A7, FAM90A12, FAM90A24, FAM90A22, UQCR11, PALS2, TAGLN2, ZNF585A, GJB3, ZNF595, CCDC117, MYO5C, STOML2, S100A1, KRTDAP, ATP2A1, KCNA4, SLC33A2, HNRNPH3, NPAS3, TMEM74B, AHSG, POLR1D, GOLGA8G,
MTMR9, FAM90A17, FAM90A16, FAM90A9, FAM90A8, FAM90A18, ATP2C2, AADACL3, CEP290, TMTC3, GMNN, CTDSPL, ORC5, CLDN20, MMP25, GSC, KRTAP1-4, SNX17, EIF2B4, OAF, PTTG2, KRTAP19-6, KRTAP13-2, TNIP3, STK4,
RAB40C, OR2Y1, TNF, TAL1, DYRK3, TOMM34, S100A7, TSPYL1, KMT5C, HYLS1, KRTAP2-2, ARPC4-TTLL3, ZCCHC18, GMPS, PDPN, ZNF530, SLC38A3, KRT38, KRCC1, TOGARAM1, LYZL6, PIGC, RBMX, CNTFR, SPATA31F3,
SCN10A, SLC10A3, LAMC3, VWA1, TROAP, PPP2R3A, ASAH2, COG4, NXT1, ARHGAP27, SDR39U1, PABPC1L2B, ATXN1L, CCDC169-SOHLH2, TNIP1, CASP14, GLDN, PRLH, ADGB, LUZP2, ANO7, FBLIM1, PPP1CB, ZMYND12, PPCS,
SPATA31A3, UQCRQ, KRTAP20-1, SCYGR1, GATD1, ENDOU, MEMO1, LMAN2, CENPL, DARS2, BCAM, KRTAP10-12, ACTRT1, SFXN1, SAMD4B, GMFG, SNRK, ZNF331, ARL6IP5, CLXN, SHLD2, MICALL1, WDTC1, OR13H1, SAMD13,
CAMTA1, SELENOM, EDA2R, PSORS1C1, STAG2, SLC35B1, DNAJC27, MFNG, RRN3, ZNF727, SOS1, USP9X, RAB40A, UNC50, COA5, USP40, PDYN, NAPEPLD, FERRY3, ATAT1, CDH17, NTF3, EML6, NFATC3, RNASE1,
DNAJC10, SCP2D1, GRWD1, CEP128, AHR, RAB4A, MAT2A, WDR53, PER1, ECM1, ISCA2, NKX3-2, OTOG, XKR3, ARID5A, CCDC54, LIPN, PHB1, APOC3, WTAP, SLCO1B1, MPV17, ENSA, MYL9, NFE2,
COPZ1, KRT24, CERS2, PTK6, OPTC, DNAJC14, PSMC3IP, MRRF, DCTPP1, GIPC1, ATPAF2, EGF, THRAP3, WDR4, LPCAT3, PHETA1, UBE2B, CDKL3, RPTN, CSNK1E, PCNP, DENND2C, CENPU, FASN, TBC1D5,
VMAC, COQ2, POTEB3, SGPP2, PNMA6E, WSCD2, CCDC82, MRPL49, FAU, NPM2, EML3, PSPN, UTP14A, FGB, HOXD11, AURKAIP1, CDPF1, LIME1, CCM2, TMEM265, GH1, TRIM24, TRPC1, KRTAP4-5, NAA10,
ARHGAP4, RNF19A, HCRTR1, UBL4B, CCDC9B, ITGAE, CCR8, BCL2L2, RAB3GAP2, HNRNPR, PPARG, CALCR, RNF103, ADI1, NPLOC4, ZNF883, ZUP1, SAMD3, TMEM200A, GFER, NOXO1, ASPSCR1, RGS9BP, ETV1, STYK1,
ARL13A, WDFY4, OR1E1, MAGI2, SOD3, GPSM1, RERE, FAM78A, GAPDHS, MGST1, NRP2, ANKH, EEF2, SERTM2, ZNF485, TRIM40, ZP3, MRPL54, SLC7A6, KCNA2, SLC4A3, LMAN1, GPR155, TFAP4, DRC1,
BDKRB2, GOLGA2, KCP, SLC35A5, SFTPD, CFHR4, CYP19A1, CIMIP2C, STON1-GTF2A1L, TAS2R7, FAM120C, KYAT1, NBAS, KIF2A, PRR23E, ANAPC11, TGM5, CAND2, SELENOO, TNFRSF10C, FAM193A, LRRC42, ZBP1, PROP1, NT5C3A,
TNFRSF14, UMODL1, TNFRSF9, MASTL, ICAM1, SLC25A2, FA2H, PRTG, SPTB, PSMB5, SMG7, GFUS, PGLYRP1, TBL1Y, MAOA, SLC12A5, POU4F2, WASL-DT, SELENBP1, DAAM2, CHRDL1, ZC2HC1C, TMEM82, PCSK5, CWF19L2,
N4BP2L2, REPS2, LMOD3, ATG101, ZNF281, INO80D, RAB27B, CA3, H2BC13, E2F5, CAPZA1, GNB1L, RTL10, MRPL55, MOV10L1, HSPA5, ELP6, SHBG, CCDC81, AIFM3, TUBB3, ZNF875, PCDHB11, RNASE12, CUL1,
DPYD, PAN3, CLCN1, EFNB3, ERLIN1, NARS2, H2BW1, GMEB2, INTS1, RPN2, SIPA1L3, TGIF2, SLC39A9, PLK2, ZBTB41, MBD3L4, FGF16, INPP5B, AMOTL1, RNF43, SLC4A9, SLC25A15, ACOX3, CHIC1, TBCB,
EDDM3B, SMIM3, HSP90AA1, HSPBAP1, FADS2, ZNF567, SLC38A2, MYADM, STK17A, SELENOK, VEGFA, SELENON, LMTK3, RPIA, MMP21, ELOVL3, SLC22A1, UGT2A2, PRRC2B, SPATA3, RNASE3, CTR9, SMLR1, KRT84, ZBTB35,
TUBGCP3, ARSI, HOXA3, EFEMP1, OR51B4, SUPT3H, VWA2, EXT1, CCN6, CLEC1A, TARBP2, LINC02610, MSH3, TRAPPC13, SHLD3, SRI, IFI30, TCEAL6, PARP1, SUPT4H1, KHDRBS2, NLGN1, FAM86B2, SETD1A, SRPK2,
PIM2, EEF2K, KRTAP1-3, LONRF3, SPRR1A, RSU1, SLC6A19, ZNF121, SEC14L1, RNF141, RACK1, ETFDH, ARMCX5-GPRASP2, SUCO, HYAL2, OR2A2, KLF18, OR2A5, ALMS1, PODXL, CEACAM4, CSNK1G1, EPS8, POMGNT1, APOC4,
PDE1A, SLC6A12, RHOXF2B, ANAPC16, ADAMTS13, APCS, PIGG, ZNF721, TMEM235, JAKMIP2, FAM47B, MARS1, POLG2, TZMP1, KCNH7, HTN3, KCNIP4, SLC25A52, CWF19L1, COPS3, CFB, PPP5C, RBM5, GLRA2, NEURL4,
PCDHGB2, ZNF695, SLC18A2, HADHB, LRRC55, FSD2, NOB1, OR56B2, DIAPH2, UBB, OR5K4, PLEKHA1, SLC22A9, KRT71, DNM2, DPEP1, SLC9A7, NUBP2, TANC2, FBN2, KRTAP20-2, RBM33-DT, IL17C, GCGR, PDE7B,
TATDN2, UBE4A, IGFL2, H2AB2, MAB21L3, FSCB, IER3IP1, CNPY1, SPRR3, DNM1, SCX, ZNF385D, DEFB115, PUS3, RDH16, SLX1A, SLX1B, KRT28, NUDT9, NPIPB3, NPIPB4, POLD4, OR1B1, PPT2, CACNA1A,
ZW10, NKAIN3, SPPL2A, ADRB3, MMRN1, RUFY4, PPOX, GNL1, CCT5, ATPSCKMT, HSD3B7, LMO3, SLC39A3, YY2, ARHGAP20, PGAP1, RRAGB, CLOCK, TMEM178A, LDLRAD4, VIPR1, LIN9, PCDHA3, DHX29, DCD,
PPP4R2, MORN3, DIMT1, IPO11, GREB1, ADORA2A, ESF1, FAHD2A, TUBB, INPP5K, PSEN2, EVI5, FCAR, CALM1, SLC22A6, DNASE1L2, VILL, TMEM175, S100A14, MAPK15, FBXW12, B3GAT3, PCDHB2, MMP1, OR8G3,
FAM9B, PCGF6, DMD, OR4C12, ODAPH, GDNF, CMYA5, LINGO1, FAM217A, ZNF14, GNPDA1, SLC6A16, DNAJC5, CA13, HDAC6, FN1, CBX8, YKT6, ARK2C, PROX1, HNRNPA1, CBX5, TSPAN14, HMGN3, TMPRSS3,
HDAC7, SLC2A8, NDUFB8, CPOX, OTULINL, PALS1, UBE2M, ARMC9, KIF20B, SGF29, TNNT3, PSTPIP2, RASSF1, ZBTB6, WASHC3, SBNO1, DUSP11, DYNAP, IL17RC, GABRA1, MYOT, PIGA, BRICD5, ERVV-1, RHOH,
IGF2BP1, OR13C2, ALG10B, NDUFS3, CD52, PPP1R9A, SKA1, FAM24A, PHF1, MLC1, RNF4, CACNB3, ACOXL, TRAPPC6B, GATAD2B, COL15A1, COLEC12, HBE1, OR51B5, HBG2, TRIM37, TMSB10, FYRD1, KCNT1, SLFN12,
TMSB4X, RFPL1, WWC1, TMEM44, EIF3CL, FAM135A, C2CD4D, ERLN, DDX56, AADAC, SLFN14, PIK3C3, ACTRT2, TUBA3E, VPS50, NPC1, GYPB, CREBL2, PAGE1, BGN, MAPKAPK5, CSMD1, GK5, GMIP, CXCL8,
UGT1A10, OR5AK2, PHKG1, SPINK9, MIPEP, MEX3B, TMEM128, ATP6V0E2, DKK2, DYNLT4, ZNF285, PSMD6, UNC5CL, PTPRK, FGF12, OR52E6, BABAM2, PHF13, ANKRD13B, WDR27, MARCHF6, RANBP3L, SCNN1B, KHDC1, MAPK1IP1L,
OR10H4, PACRGL, PDE5A, LPAR6, CDC42EP1, GNPNAT1, SF3B4, SNAP23, ZNF106, ENPP7, SLC25A51, ELMO2, ALDH3A1, ZNF324, LZTS1, LCE2B, FLCN, APOD, ALDH9A1, COX14, PADI1, SELENOF, ZNF573, TCEA1, MCUB,
CIMAP1D, CCL11, IVL, SETD5, STX3, GDF2, ZNF394, ERP29, SFPQ, POM121L12, AK8, FAM24B, MYH6, GPR88, NEDD8, ICAM5, ABCF1, ARHGAP10, FBXO42, LRRC74A, NDUFA6, HS2ST1, KCMF1, CDC45, YIF1A,
CCDC175, XKRX, SRP19, ID4, BOD1L1, FANCI, HSPA6, PLCL2, SMIM44, OR4D2, HOXB2, ZFP42, PLEKHS1, MYH3, WDFY2, OR5BS1, SGK3, SLC3A2, CHCHD1, BARHL1, TLK1, GPATCH1, IBTK, BFAR, PARN,
FER, CTBP1, LRRC9, LYSMD2, TMOD2, LYPD5, ZNF283, CFC1, DSG3, OR51F1, SLC25A41, CFAP44, LPIN2, TMEM275, NDUFA10, ATP5ME, MMS22L, TFCP2L1, GTPBP8, INCENP, KANK3, TRAPPC3L, NUDT12, CDK5RAP1, ST6GALNAC5,
RIC1, TPST2, SBF1, ESX1, SACS, MYO15A, CLEC3A, FAM228B, SF3B6, GJD4, IER2, STX10, PPIP5K2, PDCD11, SOHLH1, ATP5MK, CHST15, ADCK5, NAPSA, SLC25A34, SURF4, DLC1, DAZ3, DAZ1, MEX3A,
OPN1SW, NANOS2, TIGAR, OR52E4, FFAR3, SELL, SNRPE, KMT2C, NIBAN3, AFF3, GPBAR1, GORASP2, RPS6KL1, FADD, SCGB2A2, CALHM3, AGK, RAB30, RTRAF, TMEM160, RBL1, ADGRG3, SYTL5, ABI1, POU4F1,
JTB, UNC5D, IFT81, KRT83, UEVLD, MISFA, TGM3, ELOVL5, OR8D2, EIF1AX, KRTAP5-7, AGAP6, CHRNB2, ZNF490, SCRIB, OR1A2, ACVR1, UPP2, GTF3C2, HAUS4, SON, ARL5A, CDHR4, PIGR, KRTAP9-8,
KRTAP9-4, USP30, S100A9, ADHFE1, ITPRIP, DACH1, PIRT, PIDD1, PGAM5, POTEI, MUC7, PTX3, LILRB1, AGBL4, ELAVL4, ADGRA1, HMG20A, ZNF17, SAMSN1, LDB3, CD248, PANK3, TRPM6, HMGXB3, SPDYE3,
SDHD, TIMM8B, PHF21A, LORICRIN, CD3E, MPZ, DCTN3, FMN1, NCR2, AHCTF1, CASP7, ADAMTS10, GFI1B, RRP1B, IQCE, RPS27A, H1-8, MED21, TGFBI, KLK1, KCTD10, UBE3B, DCAF17, CEACAM1, GABRB2,
NDUFB6, PRKCE, DEFB106A, OR2B6, HEMK1, VAMP2, KCNF1, PSENEN, SRP68, RIC8A, PIP5K1B, ACTR3B, FCRLA, OTUD6A, ANKRD39, ANKRD23, OSBPL1A, PTS, ADPRHL1, CENPN, DACH2, SMIM18, MMRN2, TAS2R9, ENTREP1,
GLMP, OR10J5, NUTM2F, NXPE1, CCL1, DNAAF1, ELOVL7, SMIM10L2B, HSD17B1, IRAG1, SETD2, HOATZ, ZFP14, TTC39B, FAM161A, MRPS31, MDFI, FOLH1, PPIL2, TMEM40, DEPDC5, SUSD3, SLC5A3, STMN2, BBS7,
SGSM1, AMIGO2, RCOR2, KLK6, HCRT, CTAG1B, ENTHD1, AGXT, MORC1, GJA8, APAF1, IKBIP, SEZ6, ABCG2, SEMA4C, ARHGEF39, DNAJB14, MPP2, OR5P2, ST20-MTHFS, RNF149, APH1A, ZNF268, EMC7, LRRC3B,
BLOC1S1, GPR75-ASB3, CACNG6, MBD4, GPR183, ABHD14A, FLT3LG, POLR3G, SPATA12, PROKR2, PIGZ, RNF215, OR8J2, ARHGAP5, SCYGR8, GPRC5B, RPL38, DOK3, DPPA3, DCAF5, KCNA1, SLC16A7, RARB, EHBP1L1, SLC34A1,
ANXA2R, THEM5, MICU1, HRH4, CNFN, IRF6, PSMA4, DCLK2, ZSCAN18, ANP32E, KRTAP20-3, CMTM7, GOSR2, EYA2, PRC1, PRPF18, HOXB1, PCDHGA12, CLDN10, TMEM179, TMEM87A, PCDH20, NLRP4, PNRC2, HOXD12,
ECE1, ZNF514, ABCC3, ADAM20, CRYL1, PDZD8, TMED1, OR4C45, FICD, RFESD, SNX20, COL4A2, RASAL2, VWA3A, WDR37, TMEM121B, HMGXB4, CHMP4B, PAIP2B, SLC38A1, FKBP15, SLC31A1, FAM120A, ITIH1, ABCB11,
ZNF878, TRHDE, JDP2, MGAM2, ACVR1B, KRT25, PTGER1, CXCR6, GPR55, THSD4, SYCE1L, OR5D16, NCAM1, MRPS6, CDC7, SLC25A53, SAA2-SAA4, PROSER2, SPICE1, CNOT6, GINS4, ZNF676, LONRF1, GOLGA6B, KRTAP9-2,
COX6C, CA7, SSUH2, NR4A3, BLTP3B, ALKBH1, SLIRP, TNFSF9, SLC1A1, OR1J1, CD3D, ACD, IL10, GOLGA6D, KLHL6, HIF1AN, NFKBIZ, FBXO46, NAALAD2, SLC1A6, DNAH12, ZNF34, ITGB8, CCDC148, ESS2,
TMEM218, ASNS, TMEM115, CKMT1A, CKMT1B, PYDC1, SETBP1, SHCBP1, DERL1, HLA-DRA, RNF133, TMEM198, PARD3B, RTL8A, KDM6B, P2RX4, LRRC19, SH3BGRL, CROCC2, ARCN1, ITM2C, KASH5, GNRH1, CGRRF1, KRTAP9-9,
KRT85, TOP3B, TEX19, LUM, VSIR, FLVCR1, BTG4, NFIA, NIPAL1, COL5A3, GSK3A, RPL19, VPS13C, DTX3, PLOD1, RTN4, VGLL1, GBP1, RPS2, GLI2, FAM76A, COG5, DUS4L-BCAP29, SPOUT1, AMOT,
ZSCAN23, VN1R1, EIF4EBP1, TMEM31, ARIH2, SLC23A1, RASL12, SNX4, KBTBD13, LYG1, CCNI, UBE2V1, PFDN6, SMIM35, FKBP1B, POLR1B, MAPK9, BAG6, ANKLE2, LMO4, SMIM33, UGT3A1, CCNB1IP1, CLN8, LRRC37A3,
UBQLN4, CLDND1, OR51T1, DNAJC17, RAMP3, TMEM200B, LANCL3, SPDYE13, SCFD2, CCDC150, PPP1R1B, KRTAP23-1, TAF11L9, TAF11L7, TAF11L10, TAF11L8, PDXDC1, SLC35A1, PPP1R2, TTLL7, TMEM150A, GAS2, FANCF, TAPBPL, DYRK1B,
SIPA1L2, RAB3GAP1, TRIM54, DPEP3, SH2D3A, THAP12, SLC12A6, HHEX, OR2B8, TREM1, CATSPERT, RBM26, STK33, PLEKHB2, DAXX, AGGF1, OR52B2, SHMT2, SIAH1, SYNGR1, OR52E1, SUGP2, LYPD6B, RNASE7, TLR1,
TLR6, PABPC1, RABGAP1, ZNF473, REPIN1, SMOX, ZNF660, IFI16, FABP6, TCF12, AP1G1, RNF157, CXCL9, RAB11FIP5, SETMAR, SH2D1A, TIAM2, FASTK, SOWAHD, GRXCR1, RPS6KA3, ZWILCH, PTPRU, TRIML1, TMEM183A,
SNORC, EPB41L2, CREB3L4, LPXN, TMEM88, OR4C5, VSIG10L, LCE2A, KLRF1, OR5B12, SMIM15, OPN1MW3, SEC13, DMBX1, EYA3, ARHGEF6, TP73, PPIF, VAMP5, ADAM2, MBD3L2, FASTKD4, SNCA, LPP, TRIM49B,
PARL, DAZL, ZC3H11B, FUT9, SLC34A3, ZMAT5, ZNF133, GPNMB, H3C13, OR2A42, ZNF212, RALA, DCAF11, RPS6KB1, TUBD1, REM1, BDNF, MAP2K5-DT, NDUFV1, PIGU, SPTA1, FOXRED2, CFC1B, P2RY6, EGR1,
CST9L, GOLGA6L10, KIAA2013, WDR46, PEX11G, TMPRSS4, EVI2A, BCL2L10, DYNLL2, S100A8, PDF, SLC46A2, OR10A2, NCOR1, CD6, DNAJB9, THAP5, PNPLA8, BRINP3, CT47A7, CT47A4, CT47A3, CT47A2, CT47A1, CT47A9,
CT47A8, CT47A6, CT47A5, CT47A12, CT47A11, CT47A10, S100P, DBI, BAMBI, PRDX3, COPS2, ANKRD24, ZPBP2, SLC16A4, MAP7D1, STRIT1, PABPC4, ZKSCAN4, PLEKHO2, PALD1, SLC49A4, SERPINA3, MMAA, PIGW, PCK2,
ZFYVE1, KICS2, LARS2, FAM133B, RAB9A, MTMR1, P2RY4, ZNF555, PROC, PDZD11, IPO8, PLXDC1, EPS8L1, ZNF670, MRPL35, FBXW2, SEMA4B, SEC23B, STX4, ZNF556, DDX46, HSH2D, NIPA1, LENEP, CFAP206,
ITPR3, LAMB4, RNPC3, UNC45A, C1QTNF1, SMIM46, GPR33, BARD1, SYMPK, RBM10, PRSS57, USH2A, TMCC2, DCP2, CDK16, AKAP17A, EMSY, IQCB1, RET, MRPL17, UGT1A9, PLSCR3, ARHGEF5, TSEN2, CDKN2B,
KBTBD3, XPC, LSM3, DYNLRB1, BMP6, LRIG3, ZNF333, ADGRE3, ZNF615, PTPN12, DMPK, TMEM109, RPS29, WDR91, NLGN4X, SFT2D3, CYP2C19, CYP2C9, NNT, NOTCH4, SNX32, EIF3K, MAP4K1, B9D2, SARS2,
QRSL1, RTN4IP1, TPTE, PTCH2, LCLAT1, ARMS2, FBXW10B, SUGCT, TRIM51, GLT8D2, HCFC2, SRPK3, OSMR, RTN3, CDHR5, POLR2F, MANEAL, GPR85, NLRP5, RAX2, LRRC4B, HILPDA, ZIC4, AAMDC, WDR3,
RAB25, ORAI3, PCDHB8, NELL2, ITGB5, ZNF639, TFE3, TLCD3A, MED12, PRR32, CCDC83, TJP1, CDC5L, LAMP2, BCLAF3, ALPK1, POLR2I, PFN1, ABHD8, STRIP1, LIN54, CNRIP1, VWCE, TH, QTRT2,
STARD4, HTR6, RPS3, SPACA9, PPP1R9B, QPRT, FUT2, PDE9A, MAGED1, TMEM244, SPINK7, SPATA25, TMEM170B, AEBP2, BRF2, FSD1, SERF1A, SERF1B, MMP19, GTF3C1, KATNIP, TSNAX, EIF5, TIRAP, SEMA3E,
SLC25A37, EME1, MRPL41, CCDC22, HINT2, OR2A4, SPATS2, KRTAP21-3, GDF9, TRIM22, AHCYL2, MAP1B, NT5C3B, SDR42E2, PRLHR, UBC, CRHR2, GABRG2, OR4Q2, LPO, UNC13D, AIDA, VAX1, OR4C11, RPL31,
PVALEF, SLC25A19, CDCP2, OR4A5, REM2, DCDC2C, DLAT, XCR1, DNAJC18, TP53RK, BTBD17, PLAC1, OPA3, ODAM, TMCO6, RUVBL2, ERVFRD-1, NUP133, OR13C4, PNPLA7, OR11G2, PLEC, BEST4, CTAG1A, OR2H1,
OR11A1, SIX6, CT45A5, RAPGEF5, IGDCC4, ZNF322, RCOR1, CYP3A4, TRIM13, SAV1, FAM43B, CD300A, TRAF5, RPL10L, HDAC8, UBXN10, OR52B6, WFDC12, CCL3L3, VDAC2, TMEM45B, LIPH, BRIX1, NFAT5, SIGLEC8
